Organism: Homo sapiens
Source: TISSUES (Jensen lab), knowledge channel; confidence from 1 to 5
Aspect: BrendaTissueOBO

Genes annotated directly: confidence 4, UniProtKB-RC (46):
- FZD4 (frizzled class receptor 4)
- KIDINS220 (kinase D interacting substrate 220)
- SIRPB1 (signal regulatory protein beta 1)
- FZD1 (frizzled class receptor 1)
- NFASC (neurofascin)
- CEP55 (centrosomal protein 55)
- FGF8 (fibroblast growth factor 8)
- ARMC9 (armadillo repeat containing 9)
- KRT78 (keratin 78)
- MAPK6 (mitogen-activated protein kinase 6)
- KLC4 (kinesin light chain 4)
- ADAT2 (adenosine deaminase tRNA specific 2)
- GRB7 (growth factor receptor bound protein 7)
- FZD2 (frizzled class receptor 2)
- CD38 (CD38 molecule)
- PHF19 (PHD finger protein 19)
- RTTN (rotatin)
- ZC3H14 (zinc finger CCCH-type containing 14)
- UIMC1 (ubiquitin interaction motif containing 1)
- ZNF766 (zinc finger protein 766)
- LRRC8E (leucine rich repeat containing 8 VRAC subunit E)
- FGD5 (FYVE, RhoGEF and PH domain containing 5)
- DSN1 (DSN1 component of MIS12 kinetochore complex)
- HEPHL1 (hephaestin like 1)
- RHOA (ras homolog family member A)
- LTA4H (leukotriene A4 hydrolase)
- FZD10 (frizzled class receptor 10)
- TCAIM (T cell activation inhibitor, mitochondrial)
- GBP6 (guanylate binding protein family member 6)
- GON4L (gon-4 like)
- AGTPBP1 (ATP/GTP binding carboxypeptidase 1)
- XPNPEP3 (X-prolyl aminopeptidase 3)
- CAPN13 (calpain 13)
- EOGT (EGF domain specific O-linked N-acetylglucosamine transferase)
- LITAF (lipopolysaccharide induced TNF factor)
- STARD3 (StAR related lipid transfer domain containing 3)
- ZNF517 (zinc finger protein 517)
- ESYT2 (extended synaptotagmin 2)
- FZD7 (frizzled class receptor 7)
- PCNX3 (pecanex 3)
- SRP72 (signal recognition particle 72)
- CARMIL1 (capping protein regulator and myosin 1 linker 1)
- AIFM2 (AIF family member 2, ferroptosis suppressor)
- FZD5 (frizzled class receptor 5)
- GSTA4 (glutathione S-transferase alpha 4)
- MSRB3 (methionine sulfoxide reductase B3)

Term: gastroesophageal cancer cell
Identifier: BTO:0004365
